Organism: Mus musculus
Source: miEAA, miRTarBase mature

microRNAs (11):
- mmu-miR-15a-5p
- mmu-miR-1954
- mmu-miR-24-3p
- mmu-miR-26a-5p
- mmu-miR-323-3p
- mmu-miR-33-5p
- mmu-miR-340-5p
- mmu-miR-488-3p
- mmu-miR-669b-5p
- mmu-miR-669g
- mmu-miR-741-3p

microRNA set: Kcnj2
